Organism: Homo sapiens
Source: Harmonizome dataset CORUM Protein Complexes
Set type: protein complex
Association: protein-protein complex associations from curated complexes
Measurement: association by literature curation

Genes (8):
- CCT7 (chaperonin containing TCP1 subunit 7)
- CCT5 (chaperonin containing TCP1 subunit 5)
- TCP1 (t-complex 1)
- CCT4 (chaperonin containing TCP1 subunit 4)
- CCT8 (chaperonin containing TCP1 subunit 8)
- CCT2 (chaperonin containing TCP1 subunit 2)
- CCT3 (chaperonin containing TCP1 subunit 3)
- CCT6A (chaperonin containing TCP1 subunit 6A)

Gene set: CCT complex (chaperonin containing TCP1 complex)
Link: http://mips.helmholtz-muenchen.de/genre/proj/corum/complexdetails.html?id=52
